Gene list: 17510389-Table3
Species: Homo sapiens
Database: Harmonizome dataset GeneSigDB Published Gene Signatures
Study: PMID:17510389
Link: http://genesigdb.org/genesigdb/signaturedetail.jsp?signatureId=17510389-Table3
Set type: PubMedID
Association: gene-PubMedID associations by PubMedID of publication reporting gene signature
Measurement: association by data aggregation

Genes (63):
- TMEM125 (transmembrane protein 125)
- LDLRAD4 (low density lipoprotein receptor class A domain containing 4)
- PLN (phospholamban)
- COMP (cartilage oligomeric matrix protein)
- WDR12 (WD repeat domain 12)
- ZC3HAV1L (ZC3HAV1 like)
- INSIG1 (insulin induced gene 1)
- SCUBE2 (signal peptide, CUB domain and EGF like domain containing 2)
- FRY (FRY microtubule binding protein)
- GPR160 (G protein-coupled receptor 160)
- BPIFA1 (BPI fold containing family A member 1)
- MYC (MYC proto-oncogene, bHLH transcription factor)
- MYH11 (myosin heavy chain 11)
- GUCD1 (guanylyl cyclase domain containing 1)
- EGFR (epidermal growth factor receptor)
- TMEM51 (transmembrane protein 51)
- CCT7 (chaperonin containing TCP1 subunit 7)
- C11orf52 (chromosome 11 open reading frame 52)
- TPM1 (tropomyosin 1)
- USP18 (ubiquitin specific peptidase 18)
- CEBPA (CCAAT enhancer binding protein alpha)
- HMOX2 (heme oxygenase 2)
- PFN2 (profilin 2)
- HSD17B6 (hydroxysteroid 17-beta dehydrogenase 6)
- DPT (dermatopontin)
- ACOT2 (acyl-CoA thioesterase 2)
- SGSM3 (small G protein signaling modulator 3)
- PAICS (phosphoribosylaminoimidazole carboxylase and phosphoribosylaminoimidazolesuccinocarboxamide synthase)
- GSDMB (gasdermin B)
- PAPSS2 (3'-phosphoadenosine 5'-phosphosulfate synthase 2)
- IRAG1 (inositol 1,4,5-triphosphate receptor associated 1)
- RNF128 (ring finger protein 128)
- TOP1 (DNA topoisomerase I)
- PPFIBP2 (PPFIB scaffold protein 2)
- RABGAP1L (RAB GTPase activating protein 1 like)
- PIK3IP1 (phosphoinositide-3-kinase interacting protein 1)
- CLEC7A (C-type lectin domain containing 7A)
- PIGR (polymeric immunoglobulin receptor)
- MXI1 (MAX interactor 1, dimerization protein)
- CLUL1 (clusterin like 1)
- PIP5K1B (phosphatidylinositol-4-phosphate 5-kinase type 1 beta)
- HLA-DQB1 (major histocompatibility complex, class II, DQ beta 1)
- FBP1 (fructose-bisphosphatase 1)
- HNMT (histamine N-methyltransferase)
- APOC1 (apolipoprotein C1)
- SFRP4 (secreted frizzled related protein 4)
- NUPR1 (nuclear protein 1, transcriptional regulator)
- GGT1 (gamma-glutamyltransferase 1)
- TINF2 (TERF1 interacting nuclear factor 2)
- STC1 (stanniocalcin 1)
- DOCK8 (dedicator of cytokinesis 8)
- NAA25 (N-alpha-acetyltransferase 25, NatB auxiliary subunit)
- DPP4 (dipeptidyl peptidase 4)
- GPNMB (glycoprotein nmb)
- MACC1 (MET transcriptional regulator MACC1)
- B3GALT4 (beta-1,3-galactosyltransferase 4)
- PHYH (phytanoyl-CoA 2-hydroxylase)
- DCN (decorin)
- NME1-NME2 (NME1-NME2 readthrough)
- TNFSF13 (TNF superfamily member 13)
- HLA-E (major histocompatibility complex, class I, E)
- FXR1 (FMR1 autosomal homolog 1)
- NDRG2 (NDRG family member 2)
